Organism: Bos taurus
Source: Gene Ontology annotations
Aspect: biological process
Evidence codes: IBA biological aspect of ancestor; IC inferred by curator; IEA electronic annotation; ISS sequence or structural similarity

Genes annotated directly (8):
- DNAJA1 (DnaJ heat shock protein family (Hsp40) member A1): involved in, ISS; IBA
- FBXO7 (F-box protein 7): involved in, ISS
- IMMP2L (inner mitochondrial membrane peptidase subunit 2): involved in, IEA; IBA
- MFF (mitochondrial fission factor): involved in, ISS; IBA
- MGARP (mitochondria localized glutamic acid rich protein): involved in, ISS
- RNF186 (ring finger protein 186): involved in, IEA; ISS; IBA
- TOMM5 (translocase of outer mitochondrial membrane 5): involved in, IC PMID:18331822
- TRABD (TraB domain containing): involved in, ISS

Genes annotated directly: involved in, IBA (5):
- A0A3Q1LUN8
- PMPCA (peptidase, mitochondrial processing subunit alpha)
- PMPCB (peptidase, mitochondrial processing subunit beta)
- TOMM34 (translocase of outer mitochondrial membrane 34)
- UQCRC1 (ubiquinol-cytochrome c reductase core protein 1)

Genes annotated directly: involved in, IEA (9):
- SARM1 (sterile alpha and TIR motif containing 1)
- MTCH2 (mitochondrial carrier 2)
- AKT1 (AKT serine/threonine kinase 1)
- HK2 (hexokinase 2)
- TOMM40 (translocase of outer mitochondrial membrane 40)
- MARCHF5 (membrane associated ring-CH-type finger 5)
- ISG15 (ISG15 ubiquitin like modifier)
- AIP (aryl hydrocarbon receptor interacting protein)
- MAVS (mitochondrial antiviral signaling protein)

Further genes annotated to more specific terms (27):
GRPEL2, SAMM50, LOC615521, OXA1L, TIMM21, A0A3Q1N2B6, GRPEL1, MTX1, TIMM50, TMEM126A, TIMM17A, MAIP1, TOMM20L, DNAJC19, TOMM40L, TOMM20, BCS1L, ROMO1, TIMM17B, G1K1D0, A0ABI0NSY0, TIMM44, TIMM23, PAM16, HSPA4,
TOMM7, TOMM22

GO term: protein localization to mitochondrion
A process in which a protein is transported to, or maintained in, a location within the mitochondrion.
Identifier: GO:0070585
Synonyms: protein localisation in mitochondrion; protein localization in mitochondrion
Parent terms: is a protein localization to organelle
Child terms with annotated genes: protein import into mitochondrial matrix (22); protein insertion into mitochondrial membrane (7); maintenance of protein location in mitochondrion (2); alpha helical protein insertion into mitochondrial outer membrane (1)
